gpc4
Danio rerio, FishEnrichr library GO Biological Process 2018

Set type: genes annotated to a Gene Ontology biological process

Genes (30):
- atp6v1h (ATPase H+ transporting V1 subunit H)
- chrna1 (cholinergic receptor nicotinic alpha 1 subunit)
- col11a2 (collagen, type XI, alpha 2)
- col2a1a (collagen, type II, alpha 1a)
- col2a1b (collagen, type II, alpha 1b)
- dcn (decorin)
- ddrgk1 (DDRGK domain containing 1)
- dlx1a (distal-less homeobox 1a)
- dlx2a (distal-less homeobox 2a)
- enpp2 (ectonucleotide pyrophosphatase/phosphodiesterase 2)
- hapln1a (hyaluronan and proteoglycan link protein 1a)
- hapln1b (hyaluronan and proteoglycan link protein 1b)
- hoxd4a (homeobox D4a)
- loxa (lysyl oxidase a)
- mmp14a (matrix metallopeptidase 14a (membrane-inserted))
- mmp14b (matrix metallopeptidase 14b (membrane-inserted))
- nansa (N-acetylneuraminic acid synthase a)
- nrp1a (neuropilin 1a)
- plod2 (procollagen-lysine, 2-oxoglutarate 5-dioxygenase 2)
- rerea (arginine-glutamic acid dipeptide (RE) repeats a)
- rflna (refilin A)
- rflnb (refilin B)
- runx3 (RUNX family transcription factor 3)
- sec13 (SEC13 homolog, nuclear pore and COPII coat complex component)
- smarcal1 (SWI/SNF related, matrix associated, actin dependent regulator of chromatin, subfamily a-like 1)
- stat3 (signal transducer and activator of transcription 3 (acute-phase response factor))
- tfap2a (transcription factor AP-2 alpha)
- tfap2b (transcription factor AP-2 beta)
- wnt5b (wingless-type MMTV integration site family, member 5b)
- yap1 (Yes1 associated transcriptional regulator)
